MBD3L2 (methyl-CpG binding domain protein 3 like 2)
Homo sapiens, GTRD 20.06

Method: at least one ChIP-seq meta-cluster of the factor in the promoter, -1000 to +100 bp from the transcription start site

Bound genes (3):
ENSG00000236080, FANK1, NOL7
